export across plasma membrane
Mus musculus, Gene Ontology annotations

The directed movement of some substance from inside of a cell, across the plasma membrane and into the extracellular region.

Identifier: GO:0140115
Parent terms: is a transmembrane transport; is a export from cell
Child terms with annotated genes: amino acid export across plasma membrane (2); sodium ion export across plasma membrane (14); potassium ion export across plasma membrane (15); manganese ion export across plasma membrane (1); zinc export across plasma membrane (4); sulfite export across plasma membrane (2); phosphate ion export across plasma membrane (1); iron ion export across plasma membrane (1); calcium ion export across plasma membrane (7); xenobiotic detoxification by transmembrane export across the plasma membrane (12)
Aspect: biological process
Evidence codes: IDA direct assay; IEA electronic annotation; IGI genetic interaction; IMP mutant phenotype; ISO sequence orthology

Genes annotated directly (7):
- Abcc1 (ATP-binding cassette, sub-family C member 1): involved in, IMP (has input glutathione; part of cellular response to amyloid-beta; occurs in astrocyte) PMID:26200696; ISO; IEA
- Abcb1b (ATP-binding cassette, sub-family B member 1B): acts upstream of or within, IGI with Abcb1a PMID:18787193 | involved in, ISO
- Abcg3 (ATP binding cassette subfamily G member 3): involved in, IEA
- Abcg2 (ATP binding cassette subfamily G member 2 (Junior blood group)): acts upstream of or within, IDA PMID:20538997 | involved in, ISO; IEA
- Gja1 (gap junction protein, alpha 1): involved in, IMP (has input glutathione; part of cellular response to amyloid-beta; occurs in astrocyte) PMID:26200696
- Abca1 (ATP-binding cassette, sub-family A member 1): involved in, IMP (occurs in macrophage; part of interleukin-1 beta production; has input Il1b) PMID:29937375
- Abcb1a (ATP-binding cassette, sub-family B member 1A): acts upstream of or within, IGI with Abcb1b PMID:18787193 | involved in, IMP (occurs in apical plasma membrane; has input huperzine A; part of xenobiotic transport across blood-brain barrier) PMID:28587984; ISO

Genes annotated directly: involved in, IEA; ISO (5):
Abcc4, Abcc5, Slc22a2, Slc27a1, Slc29a4

Further genes annotated to more specific terms (51):
- Kcnq1 (potassium voltage-gated channel, subfamily Q, member 1)
- Atp1a4 (ATPase, Na+/K+ transporting, alpha 4 polypeptide)
- Slc9a1 (solute carrier family 9 (sodium/hydrogen exchanger), member 1)
- Slc30a4 (solute carrier family 30 (zinc transporter), member 4)
- Slc38a5 (solute carrier family 38, member 5)
- Kcnb1 (potassium voltage gated channel, Shab-related subfamily, member 1)
- Atp1b1 (ATPase, Na+/K+ transporting, beta 1 polypeptide)
- Kcnh2 (potassium voltage-gated channel, subfamily H (eag-related), member 2)
- Ralbp1 (ralA binding protein 1)
- Slc17a3 (solute carrier family 17 (sodium phosphate), member 3)
- Kcnk18 (potassium channel, subfamily K, member 18)
- Slc30a10 (solute carrier family 30, member 10)
- Atp1a3 (ATPase, Na+/K+ transporting, alpha 3 polypeptide)
- Kcne1 (potassium voltage-gated channel, Isk-related subfamily, member 1)
- Atp2b1 (ATPase, Ca++ transporting, plasma membrane 1)
- Slc67a1 (solute carrier family 67 member 1)
- Tmem163 (transmembrane protein 163)
- Atp2b3 (ATPase, Ca++ transporting, plasma membrane 3)
- Kcne2 (potassium voltage-gated channel, Isk-related subfamily, gene 2)
- Atp4a (ATPase, H+/K+ exchanging, gastric, alpha polypeptide)
- Slc47a1 (solute carrier family 47, member 1)
- Atp1b3 (ATPase, Na+/K+ transporting, beta 3 polypeptide)
- Abcc2 (ATP-binding cassette, sub-family C member 2)
- Slc40a1 (solute carrier family 40 (iron-regulated transporter), member 1)
- Kcnip1 (Kv channel-interacting protein 1)
- Slc36a2 (solute carrier family 36 (proton/amino acid symporter), member 2)
- Slc24a4 (solute carrier family 24 (sodium/potassium/calcium exchanger), member 4)
- Slc35g1 (solute carrier family 35, member G1)
- Oscp1 (organic solute carrier partner 1)
- Slc30a2 (solute carrier family 30 (zinc transporter), member 2)
- Slc8a2 (solute carrier family 8 (sodium/calcium exchanger), member 2)
- Atp1a1 (ATPase, Na+/K+ transporting, alpha 1 polypeptide)
- Atp1b2 (ATPase, Na+/K+ transporting, beta 2 polypeptide)
- Kcna2 (potassium voltage-gated channel, shaker-related subfamily, member 2)
- Nppa (natriuretic peptide type A)
- Slc8a1 (solute carrier family 8 (sodium/calcium exchanger), member 1)
- Kcnd3 (potassium voltage-gated channel, Shal-related family, member 3)
- Atp4b (ATPase, H+/K+ exchanging, beta polypeptide)
- Xpr1 (xenotropic and polytropic retrovirus receptor 1)
- Kcna5 (potassium voltage-gated channel, shaker-related subfamily, member 5)
- Slc4a4 (solute carrier family 4 (anion exchanger), member 4)
- Atp12a (ATPase, H+/K+ transporting, nongastric, alpha polypeptide)
- Slc47a2 (solute carrier family 47, member 2)
- Atp1a2 (ATPase, Na+/K+ transporting, alpha 2 polypeptide)
- Slc8a3 (solute carrier family 8 (sodium/calcium exchanger), member 3)
- Kcne4 (potassium voltage-gated channel, Isk-related subfamily, gene 4)
- Kcnt2 (potassium channel, subfamily T, member 2)
- Slc30a1 (solute carrier family 30 (zinc transporter), member 1)
- Kcne5 (potassium voltage-gated channel subfamily E regulatory subunit 5)
- Kcne3 (potassium voltage-gated channel, Isk-related subfamily, gene 3)
- Kcnn4 (potassium intermediate/small conductance calcium-activated channel, subfamily N, member 4)
